Organism: Homo sapiens
Source: Enrichr library Rummagene kinases
Set type: gene sets mined from supplementary tables of open-access papers
Resource: https://rummagene.com/

Genes (129):
ADA, ADAMTS4, ADAMTS6, ADAMTS9, ADCY6, AKR1A1, ANGPT2, BICDL1, BTBD19, C1R, C7, CCL2, CD44, CDH20, CFD, CMTM8, CNTN5, COL1A1, COL27A1, COL6A2, CSF1R, DDX21, EDA, EFCAB5, EPHA2,
FAM110B, FAM43A, FBLIM1, FGF10, G0S2, GABBR2, GGT5, GPAT2, GPR20, GPRC5C, GRIK1, GRIN3A, GRXCR2, HGF, HIC1, ISYNA1, ITPRID1, KAZN, KCNJ8, KCNQ1, LDHAL6A, LDHAL6B, LGALS2, LGALSL, LIN7B,
LIPI, LTBR, LURAP1L, MACROH2A2, MAOA, MAP3K8, MAPT, MCAM, MCC, MCM10, MEST, MGST1, MIDN, MSC, MT1X, MT2A, MXRA8, MYH6, MYL6, NAV1, NGF, NID2, NOTCH3, NR2F2, NT5DC2,
NUAK1, OLFM2, OSBPL10, OSMR, PAPPA2, PCOLCE, PDE10A, PDGFRB, PHYHIPL, PLA2G2A, PLEKHG3, PNKP, PNRC1, PPP1R17, PRKCH, PRXL2C, PTMA, PTP4A3, PTPA, RAB3D, REM1, SAMD1, SEC24D, SERPINE3, SH2B3,
SH2D3C, SLC6A9, SLC7A5, SLIT3, SNCG, SREBF1, SRRT, SSBP4, SSTR2, ST3GAL5, STAC, STX16, SYNGAP1, SYNPO2, SYPL2, TEX14, TGFBI, TINAGL1, TOB1, TP53I11, TRPC3, TTC7A, TTYH1, VASP, ZNF22,
ZNF35, ZNF385A, ZNF423, ZNF521

Gene list: PMC9528698-NIHMS1835045-supplement-Supp Table 28 5.Xlsx-Control TTN-Gene TTN
Study: PMC9528698
